Organism: Rattus norvegicus
Source: Gene Ontology annotations
Aspect: biological process
Evidence codes: IEA electronic annotation; IEP expression pattern; IMP mutant phenotype; ISO sequence orthology; ISS sequence or structural similarity

Genes annotated directly (60):
- Abat (4-aminobutyrate aminotransferase): involved in, IEP PMID:7182074
- Acvr1c (activin A receptor type 1C): involved in, IEP PMID:8940033
- Aif1 (allograft inflammatory factor 1): involved in, IEP PMID:9698327
- Ak1 (adenylate kinase 1): involved in, IEP PMID:9920788
- Ak3 (adenylate kinase 3): involved in, IEP PMID:9920788
- Amigo2 (adhesion molecule with Ig like domain 2): involved in, IEP PMID:12843293
- Arhgap32 (Rho GTPase activating protein 32): involved in, IEP PMID:23226367
- Atic (5-aminoimidazole-4-carboxamide ribonucleotide formyltransferase/IMP cyclohydrolase): involved in, IEP PMID:7057182
- Ccn3 (cellular communication network factor 3): involved in, IEP PMID:19286457
- Ccr1 (C-C motif chemokine receptor 1): involved in, IEP PMID:12541321
- Cdkn2a (cyclin-dependent kinase inhibitor 2A): involved in, IEP PMID:9693786
- Cend1 (cell cycle exit and neuronal differentiation 1): involved in, IEA
- Ckb (creatine kinase B): involved in, IEP PMID:12093362
- Ckmt1 (creatine kinase, mitochondrial 1): involved in, IEP PMID:12093362
- Crhr2 (corticotropin releasing hormone receptor 2): involved in, IEP PMID:16820012
- Cyp11a1 (cytochrome P450, family 11, subfamily a, polypeptide 1): involved in, IEP PMID:16329132
- En1 (engrailed homeobox 1): involved in, IEA; ISO
- Enpp1 (ectonucleotide pyrophosphatase/phosphodiesterase 1): involved in, IEP PMID:18565716
- Esr2 (estrogen receptor 2): involved in, IEP PMID:16542644
- Faim2 (Fas apoptotic inhibitory molecule 2): involved in, ISS; IEA; ISO
- Gart (phosphoribosylglycinamide formyltransferase, phosphoribosylglycinamide synthetase, phosphoribosylaminoimidazole synthetase): involved in, IEP PMID:7057182
- Gdf10 (growth differentiation factor 10): involved in, IEP PMID:8605043
- Glud1 (glutamate dehydrogenase 1): involved in, IEP PMID:7182074
- Hnrnpd (heterogeneous nuclear ribonucleoprotein D): involved in, IEP PMID:19115409
- Hnrnpk (heterogeneous nuclear ribonucleoprotein K): involved in, IEP PMID:22102872
- Hspa8 (heat shock protein family A (Hsp70) member 8): involved in, IEP PMID:9764759
- Igf1r (insulin-like growth factor 1 receptor): involved in, IMP PMID:21443795; IEP PMID:23397157
- Insr (insulin receptor): involved in, IEP PMID:23397157
- Kcnc1 (potassium voltage-gated channel subfamily C member 1): involved in, IEP PMID:9526005
- Lhx1 (LIM homeobox 1): acts upstream of or within, ISO | involved in, ISS
- Lmx1a (LIM homeobox transcription factor 1 alpha): acts upstream of or within, ISO | involved in, IEA
- Lmx1b (LIM homeobox transcription factor 1 beta): involved in, IEA
- Lpar1 (lysophosphatidic acid receptor 1): involved in, IEP PMID:9753172
- Mecp2 (methyl CpG binding protein 2): acts upstream of or within, ISO | involved in, IEP PMID:14751287; IEA
- mt-Co1 (cytochrome c oxidase I, mitochondrial): involved in, IEP PMID:2465379
- mt-Nd4 (NADH dehydrogenase 4, mitochondrial): involved in, IEP PMID:2465379
- Ncoa1 (nuclear receptor coactivator 1): involved in, IEP PMID:10803578; IEP PMID:15876152
- Ncoa2 (nuclear receptor coactivator 2): involved in, IEP PMID:10803578
- Ncoa3 (nuclear receptor coactivator 3): involved in, IEP PMID:10803578
- Ncor1 (nuclear receptor co-repressor 1): involved in, IEP PMID:10803578
- Ncor2 (nuclear receptor co-repressor 2): involved in, IEP PMID:10803578
- Ncstn (nicastrin): involved in, IEP PMID:16298244
- Neurod1 (neuronal differentiation 1): involved in, IEP PMID:12242038; ISO
- Ntm (neurotrimin): involved in, IEP PMID:12373100
- Pak1 (p21 (RAC1) activated kinase 1): involved in, IEP PMID:20395366
- Pax6 (paired box 6): involved in, IEP PMID:11688562
- Pdss2 (decaprenyl diphosphate synthase subunit 2): involved in, ISS; ISO
- Ppargc1a (PPARG coactivator 1 alpha): involved in, IEP PMID:17335037
- Prkg1 (protein kinase cGMP-dependent 1): involved in, IEP PMID:15763176
- Psen1 (presenilin 1): involved in, IEP PMID:16298244
- Ptbp2 (polypyrimidine tract binding protein 2): involved in, IEP PMID:9917071
- Ptf1a (pancreas associated transcription factor 1a): involved in, ISS; IEA; ISO
- Ptn (pleiotrophin): involved in, IEP PMID:8653419
- Scn5a (sodium voltage-gated channel alpha subunit 5): involved in, IEP PMID:22331407
- Sdf4 (stromal cell derived factor 4): involved in, IEP PMID:18355758
- Sema4c (semaphorin 4C): involved in, IEA; ISO
- Sstr1 (somatostatin receptor 1): involved in, IEP PMID:9166718
- Sstr2 (somatostatin receptor 2): involved in, IEP PMID:9166718
- Sstr3 (somatostatin receptor 3): involved in, IEP PMID:9166718
- Wnt1 (Wnt family member 1): involved in, IEA; ISO

Genes annotated directly: acts upstream of or within, ISO (27):
Ttc21b, Gpx4, Caps2, Cdk5r2, Herc1, Fbxo41, Pfdn1, Zbtb18, Cdk5, Gbx2, Ldb1, Agtpbp1, Atp2b2, Lhx5, Atrn, Cplane1, Rpgrip1l, Cdk5r1, Nfix, Foxp2, Cntn1, Ccdc134, Rere, Tp53, Gabrb3,
Pianp, Ptprs

Genes annotated directly: involved in, ISO (8):
- Cd3e (CD3 epsilon subunit of T-cell receptor complex)
- Cntnap2 (contactin associated protein 2)
- Fcgr2b (Fc gamma receptor 2B)
- Foxc1 (forkhead box C1)
- Gpr161 (G protein-coupled receptor 161)
- Hap1 (huntingtin-associated protein 1)
- Nr2c2 (nuclear receptor subfamily 2, group C, member 2)
- Ttbk2 (tau tubulin kinase 2)

Further genes annotated to more specific terms (69):
Gnpat, Atp7a, Agtr2, Ttll1, Atxn2, Dll1, Samd4b, Aars1, Abl2, Fktn, Dixdc1, Grid2, Mdk, Crk, Mtpn, Serpine2, Naglu, Trnp1, Sez6l2, Zfp365, Sez6l, Ezh2, Cbln1, Rfx4, Gli2,
Abl1, Pcnt, Hspa5, Gli1, Map2k1, Kif14, Smo, Skor2, Neurod2, Clp1, Arcn1, Sez6, Cacna1a, Coq8b, Cbs, Prox1, Ptpn11, Lrp6, Nrxn1, Comt, Psap, L1cam, Crkl, Myh10, Tuba1a,
Kndc1, Nanos1, Uqcrq, Wnt7a, Rora, Gas1, Usp9x, Dab1, Top2a, Slc25a46, Ulk1, Atg7, Ogdh, Klhl1, Gba1, Fzd4, Whrn, Ophn1, B4galt2

GO term: cerebellum development
The process whose specific outcome is the progression of the cerebellum over time, from its formation to the mature structure. The cerebellum is the portion of the brain in the back of the head between the cerebrum and the pons. In mice, the cerebellum controls balance for walking and standing, modulates the force and range of movement and is involved in the learning of motor skills.
Identifier: GO:0021549
Parent terms: is a animal gross anatomical part developmental process; part of metencephalon development
Child terms with annotated genes: cerebellum morphogenesis (60); cerebellum maturation (4); cerebellar cortex development (72); cerebellum vasculature morphogenesis (1); cerebellar neuron development (5)
